# Toll-like receptor 2-Toll-like receptor 6 protein complex

Organism: Canis lupus familiaris
Source: Gene Ontology annotations
Aspect: cellular component
Evidence codes: IEA electronic annotation

A heterodimeric protein complex containing Toll-like receptor 2 (TLR2) and Toll-like receptor 6 (TLR6).

Genes annotated directly (1):
- TLR2 (toll like receptor 2): part of, IEA

Identifier: GO:0035355
Synonyms: TLR2-TLR6 protein complex; TLR2:TLR6 heterodimer; TLR6:TLR2 complex; toll-like receptor TLR6:TLR2 heterodimeric complex
Parent terms: is a plasma membrane signaling receptor complex
